Organism: Homo sapiens
Source: Probes & Drugs

Targets (5):
- CHRM1 (cholinergic receptor muscarinic 1): biochemical pActivity 6.78
- CHRM2 (cholinergic receptor muscarinic 2): biochemical pActivity 6.78
- CHRM3 (cholinergic receptor muscarinic 3): biochemical pActivity 6.78
- CHRM4 (cholinergic receptor muscarinic 4): biochemical pActivity 6.78
- CHRM5 (cholinergic receptor muscarinic 5): biochemical pActivity 6.78

Compound: PD 142505-0028
